GO term: transketolase activity
Species: Macaca mulatta
Database: Gene Ontology annotations
Description: Catalysis of the reversible transfer of a 2-carbon ketol group (CH2OH-CO-) from a ketose phosphate donor to an aldose phosphate acceptor.
Identifier: GO:0004802
Parent terms: is a transketolase or transaldolase activity
Aspect: molecular function
Evidence codes: IBA biological aspect of ancestor; IEA electronic annotation

Genes annotated directly (3):
- TKT (transketolase): enables, IEA; IBA
- TKTL1 (transketolase like 1): enables, IBA; IEA
- TKTL2 (transketolase like 2): enables, IBA; IEA
